Organism: Rattus norvegicus
Source: Rat Genome Database disease ontology annotations
Evidence codes: ISO sequence orthology

Genes annotated directly (2):
- Apob (apolipoprotein B): ISO from ClinVar PMID:25741868
- Pcsk9 (proprotein convertase subtilisin/kexin type 9): ISO from CTD; ISO from OMIM; ISO from ClinVar PMID:11668641

Disease: Hypercholesterolemia, Autosomal Dominant, 3
Identifier: DOID:9005308
Synonyms: familial hypercholesterolemia 3; FH3; FHCL3; HCHOLA3; PCSK9-RELATED CONDITION; PCSK9-RELATED DISORDER
Parent terms: is a familial hypercholesterolemia
